centrosome localization
Homo sapiens, Gene Ontology annotations

Any process in which a centrosome is transported to, and/or maintained in, a specific location within the cell.

Identifier: GO:0051642
Synonyms: centrosome localisation; establishment and maintenance of centrosome localization
Parent terms: is a microtubule organizing center localization
Child terms with annotated genes: establishment of centrosome localization (6); maintenance of centrosome location (4)
Aspect: biological process
Evidence codes: IBA biological aspect of ancestor; IEA electronic annotation; IMP mutant phenotype; ISS sequence or structural similarity; TAS traceable author statement

Genes annotated directly (9):
- BICD2 (BICD cargo adaptor 2): involved in, IMP PMID:20386726
- INTS13 (integrator complex subunit 13): acts upstream of or within, IMP PMID:23097494 | involved in, IBA
- KIF5B (kinesin family member 5B): involved in, IMP PMID:20386726
- NIN (ninein): involved in, TAS PMID:16154161; IBA
- RANBP2 (RAN binding protein 2): involved in, IMP PMID:20386726
- SUN1 (Sad1 and UNC84 domain containing 1): involved in, IEA
- SUN2 (Sad1 and UNC84 domain containing 2): involved in, ISS; IEA
- SYNE2 (spectrin repeat containing nuclear envelope protein 2): involved in, IMP PMID:20724637; IBA; IEA
- TMEM201 (transmembrane protein 201): involved in, IMP PMID:19494128

Genes annotated directly: involved in, IBA (4):
DLGAP5, NDE1, NDEL1, SYNE1

Further genes annotated to more specific terms (10):
AKAP9, CEP83, DLG1, EZR, GPSM2, MISP, PAFAH1B1, PKHD1, SPOUT1, TBCCD1
